# Snora43

Organism: Mus musculus
Source: miEAA, NPInter mature

microRNAs (2):
- mmu-miR-466i-3p
- mmu-miR-6240
